malignant
Homo sapiens, Harmonizome dataset Phosphosite Textmining Biological Term Annotations

Set type: biological term
Association: protein-biological term associations by occurrence of biological term in abstracts of publications describing phosphosite on protein
Measurement: association by text-mining

Genes (140):
RAD52 H2AX EWSR1 AKT1 FOXO3 CHEK2 ATF2 MAPK14 STAT2 CLDN4 PEA15 PAK2 CHUK KIT ERBB2 NBN ATM IGF1R MTOR MKNK1 YES1 DAXX AR KCNT1 GSTP1
LCP1 EIF3H ESR1 STAT5A EEF1A1 TSPY1 PRKCI MYL12B CDC73 MAPK8 MDM2 RELA PRKACA TRAF2 CTNNB1 LIMK2 H3-3B EIF4EBP1 CDK7 PRKCA NF2 CDK2 RPS6 MAPRE2 RPS6KB2
CGA CDKN1B RPS6KA5 GSK3B NFKBIA MAPK1 PXN SRC FOXA2 ADD2 SSB CORO1C KRT8 MAPK3 MYOD1 STAT3 STAT1 SNAI1 RB1 HSPB1 NFKB1 MARCKS CDC25C PRKAA1 IKBKB
SMC1A MITF PAK1 RYR1 CBL TAL1 RPS6KB1 SMAD2 SGK1 HAVCR2 PHLDA1 EPHA3 RARA TLR4 FOXO1 ADD1 BCL2L11 EGFR AKT2 PRLR URI1 EZR CFL1 PTK2 PTEN
NR3C1 CCND2 NCOR1 DOCK1 EIF2S1 CHEK1 LGALS3 RXRA TAL2 FYN GJA1 MDM4 CTTN ATF4 DYNLL1 FER MYC BRCA1 TP53 RALGAPA2 LYN JAK2 JUN CDH5 ZFHX3
BAD H3C1 BCL2 PTK2B PDHA1 EIF4E STK11 LCK BACH2 CDKN1A ITGB4 CDK1 MSN TGFBR2 NEK6
